# cytoplasmic side of plasma membrane

Organism: Macaca mulatta
Source: Gene Ontology annotations
Aspect: cellular component
Evidence codes: IBA biological aspect of ancestor; IEA electronic annotation; ISS sequence or structural similarity

The leaflet of the plasma membrane that faces the cytoplasm, including any protein embedded in, attached to, or peripherally associated with it.

Genes annotated directly (7):
- PLCD1 (phospholipase C delta 1): located in, IEA | is active in, IEA
- CYLD (CYLD lysine 63 deubiquitinase): colocalizes with, IEA
- GNAO1 (G protein subunit alpha o1): located in, IEA | is active in, IEA
- PTPN4 (protein tyrosine phosphatase non-receptor type 4): located in, IEA | is active in, IBA
- PTPN3 (protein tyrosine phosphatase non-receptor type 3): located in, IEA | is active in, IBA
- PPP3CA (protein phosphatase 3 catalytic subunit alpha): colocalizes with, IEA
- PKP4 (plakophilin 4): located in, IEA; ISS

Genes annotated directly: located in, IEA (58):
- ASPSCR1 (ASPSCR1 tether for SLC2A4, UBX domain containing)
- G6PD (glucose-6-phosphate dehydrogenase)
- PLCD4 (phospholipase C delta 4)
- LDLRAP1 (low density lipoprotein receptor adaptor protein 1)
- FES (FES proto-oncogene, tyrosine kinase)
- SNX18 (sorting nexin 18)
- GNAI1 (G protein subunit alpha i1)
- GNAI3 (G protein subunit alpha i3)
- DLG1 (discs large MAGUK scaffold protein 1)
- PGM5 (phosphoglucomutase 5)
- ALOX15 (arachidonate 15-lipoxygenase)
- HTRA2 (HtrA serine peptidase 2)
- CDK16 (cyclin dependent kinase 16)
- BAIAP2 (BAR/IMD domain containing adaptor protein 2)
- FER (FER tyrosine kinase)
- RACGAP1 (Rac GTPase activating protein 1)
- PTP4A1 (protein tyrosine phosphatase 4A1)
- HCK (HCK proto-oncogene, Src family tyrosine kinase)
- SNX5 (sorting nexin 5)
- GNAQ (G protein subunit alpha q)
- RASGRP4 (RAS guanyl releasing protein 4)
- SHROOM4 (shroom family member 4)
- CYTH1 (cytohesin 1)
- PTPN7 (protein tyrosine phosphatase non-receptor type 7)
- MYH9 (myosin heavy chain 9)
- IQGAP1 (IQ motif containing GTPase activating protein 1)
- GNAI2 (G protein subunit alpha i2)
- AKAP5 (A-kinase anchoring protein 5)
- PLCD3 (phospholipase C delta 3)
- PRMT8 (protein arginine methyltransferase 8)
- MIEN1 (migration and invasion enhancer 1)
- NLRP10 (NLR family pyrin domain containing 10)
- S100A6 (S100 calcium binding protein A6)
- SLC4A1 (solute carrier family 4 member 1)
- ATP2C2 (ATPase secretory pathway Ca2+ transporting 2)
- CD2 (CD2 molecule)
- RHOA (ras homolog family member A)
- KCNIP1 (potassium voltage-gated channel interacting protein 1)
- MYH10 (myosin heavy chain 10)
- SYAP1 (synapse associated protein 1)
- ANK1 (ankyrin 1)
- FERMT2 (FERM domain containing kindlin 2)
- RAB21 (RAB21, member RAS oncogene family)
- NPHS2 (NPHS2 stomatin family member, podocin)
- DSG1 (desmoglein 1)
- TH (tyrosine hydroxylase)
- RASA3 (RAS p21 protein activator 3)
- EPN3 (epsin 3)
- MAP2K2 (mitogen-activated protein kinase kinase 2)
- RNF31 (ring finger protein 31)
- GEM (GTP binding protein overexpressed in skeletal muscle)
- TRAF2 (TNF receptor associated factor 2)
- PTPN22 (protein tyrosine phosphatase non-receptor type 22)
- KCNAB1 (potassium voltage-gated channel subfamily A regulatory beta subunit 1)
- NCF1 (neutrophil cytosolic factor 1)
- CDH1 (cadherin 1)
- BIRC2 (baculoviral IAP repeat containing 2)
- ESYT3 (extended synaptotagmin 3)

Genes annotated directly: is active in, IBA (17):
- RGS19 (regulator of G protein signaling 19)
- SAMD10 (sterile alpha motif domain containing 10)
- RGS17 (regulator of G protein signaling 17)
- A0A1D5QK65
- RGS5 (regulator of G protein signaling 5)
- A0A5F8A6J7
- RGS21 (regulator of G protein signaling 21)
- CHMP7 (charged multivesicular body protein 7)
- RGS4 (regulator of G protein signaling 4)
- RGS8 (regulator of G protein signaling 8)
- RGS13 (regulator of G protein signaling 13)
- RGS18 (regulator of G protein signaling 18)
- GM2A (ganglioside GM2 activator)
- RGS16 (regulator of G protein signaling 16)
- RGS20 (regulator of G protein signaling 20)
- CHMP4C (charged multivesicular body protein 4C)
- SAMD12 (sterile alpha motif domain containing 12)

Genes annotated directly: is active in, IEA (12):
- MYO1F (myosin IF)
- GNA13 (G protein subunit alpha 13)
- JAK2 (Janus kinase 2)
- SOCS3 (suppressor of cytokine signaling 3)
- JAK1 (Janus kinase 1)
- PITPNM2 (phosphatidylinositol transfer protein membrane associated 2)
- GNA12 (G protein subunit alpha 12)
- GNA11 (G protein subunit alpha 11)
- CGAS (cyclic GMP-AMP synthase)
- KAT2A (lysine acetyltransferase 2A)
- LYN (LYN proto-oncogene, Src family tyrosine kinase)
- LOC694289

Genes annotated directly: is active in, IBA | located in, IEA (10):
- AJAP1 (adherens junctions associated protein 1)
- CHMP4B (charged multivesicular body protein 4B)
- RGS1 (regulator of G protein signaling 1)
- RGS2 (regulator of G protein signaling 2)
- STAC (SH3 and cysteine rich domain)
- STAC2 (SH3 and cysteine rich domain 2)
- STAC3 (SH3 and cysteine rich domain 3)
- TRAF3 (TNF receptor associated factor 3)
- TRAF5 (TNF receptor associated factor 5)
- TRAF6 (TNF receptor associated factor 6)

Further genes annotated to more specific terms (34):
GNB2 GNAT1 GNG5 GNA14 GNB4 GNG13 GNG3 TYK2 GNG12 GNG10 GNAT3 GNA15 GNG4 LOC114669853 GNG7 GNGT2 GNG11 DACT3 C2CD2L GNAT2 GNG2 GNB3 TGM3 PLEKHA4 GNAL
GNAZ TIRAP JAK3 GNGT1 GNB5 DNAJC25 MYD88 GPR88 GNB1

Identifier: GO:0009898
Synonyms: internal leaflet of plasma membrane; internal side of plasma membrane
Parent terms: is a cytoplasmic side of membrane; part of plasma membrane
Child terms with annotated genes: extrinsic component of cytoplasmic side of plasma membrane (44); cytoplasmic side of apical plasma membrane (1)
